Organism: Mus musculus
Source: Alliance of Genome Resources disease annotations
Evidence codes: IEA electronic annotation; TAS traceable author statement

Associated genes (1):
- Otog (otogelin): implicated, TAS (Otog<vbd>) PMID:26636018 | implicated via orthology, IEA based on OTOG (Hsa)

Disease: autosomal recessive nonsyndromic deafness 18B
An autosomal recessive nonsyndromic deafness that has material basis in mutation in the OTOG gene on chromosome 11p15.
Identifier: DOID:0110474
Synonyms: autosomal recessive deafness 18B; AUTOSOMAL RECESSIVE NONSYNDROMIC HEARING LOSS 18B; DFNB18B; OTOG-RELATED CONDITION; OTOG-RELATED DISORDERS
Parent terms: is a autosomal recessive nonsyndromic deafness; is a Autosomal Recessive Nonsyndromic Deafness 18
